Organism: Rattus norvegicus
Source: Alliance of Genome Resources disease annotations
Evidence codes: IEA electronic annotation

Associated genes (2):
- Arid1a (AT-rich interaction domain 1A): implicated via orthology, IEA based on osa (Dme)
- Arid1b (AT-rich interaction domain 1B): implicated via orthology, IEA based on ARID1B (Hsa), Arid1b (Mmu), osa (Dme)

Disease: Coffin-Siris syndrome 1
A Coffin-Siris syndrome that has material basis in an autosomal dominant mutation of the ARID1B gene on chromosome 6q25.3.
Identifier: DOID:0070042
Synonyms: ARID1B-related bafopathy; ARID1B-related condition; ARID1B-related disorder; autosomal dominant mental retardation 12; CSS1; HHID
Parent terms: is a Coffin-Siris syndrome
